# Innate Immune System

Organism: Homo sapiens
Source: Harmonizome dataset Reactome Pathways 2024
Set type: pathway
Association: protein-pathway associations from curated pathways
Measurement: association by literature curation

Genes (1054):
CNPY3, TLR10, ARMC8, QPCT, LBP, CANT1, FCER1G, CASP1, UNC13D, SLC27A2, PRSS2, NLRC5, N4BP1, PTPRB, ATP6V0E1, UBB, CD55, C5, KCMF1, NCF1, KRT1, CD247, TLR7, CPNE1, PSMA5,
RAB3D, NCK1, ANO6, NFKB2, ORM2, DSG1, PSMB3, PTX3, DYNC1H1, LCN2, RNASE7, RAB27A, SCAMP1, HFE, ELK1, ATP6V1B2, APP, ACTR10, FCGR3B, POLR3A, CFH, S100A7, GLB1, CLU, HSP90AB1,
PTPN4, CD59, PSMD11, RAF1, IFNA7, MANBA, PLPP4, IQGAP2, IDH1, TOLLIP, PTPRN2, C8G, VNN1, TARM1, SLC15A4, COLEC10, PIN1, MMP25, CUL1, COMMD3, PSMA1, CARD11, FLG2, ATP11B, TNIP2,
F2, UBA7, LY96, CD58, ITPR2, CTSH, DEFB108B, OPTN, CLEC4D, CRCP, LTA4H, ACP3, ATP6V1G3, LGMN, SNAP25, BPIFB2, HMOX1, PDAP1, LOC102723407, LTF, TXNIP, POLR2F, TRIM25, MALT1, ATG5,
OLFM4, SIRPB1, VCL, PRKCE, CDC34, ABI2, DOCK2, ATOX1, ANPEP, ADAM8, OLR1, DOK3, TBC1D10C, ARHGAP9, MYO5A, BPI, DGAT1, NHLRC3, DSP, IFNA1, GALNS, PGAM1, C9, PSMD8, C5AR1,
ADRM1, PRSS3, KPNB1, HGSNAT, MNDA, ADGRE3, IFNA5, COMMD9, PLAU, MOSPD2, PRG2, HRAS, ACTB, AP2A2, PRKACB, GUSB, ATP11A, TIMP2, MUC15, CD93, LAT, CHUK, MUC13, LAMP1, ADAM10,
RAB14, CEP290, MAPKAPK2, RAC1, DEFB113, TRIM4, ZBP1, DEFB134, TUBB4B, CFHR1, RASGRP1, SUGT1, PIK3CA, RAB44, PYGL, GDI2, NIT2, UBA3, ITCH, SIGLEC9, HMGB1, ACAA1, RAP1A, CFL1, CCR2,
RO60, CXCR2, ROCK1, ARPC5, DEFB136, CD81, LAT2, MIF, MAP2K1, APRT, GRN, ARPC3, POLR3H, ILF2, REG3G, CCR6, EEA1, PLAC8, P2RX7, PSMC2, ATF1, NEU1, AHCYL1, MS4A2, ATP6V1H,
CTSA, CTSC, CST3, UBE2M, S100A1, FTL, SPTAN1, ATP8A1, USP14, TICAM2, C1orf35, BTK, ALAD, CASP2, NFKBIB, NCSTN, DEFB121, PLD3, RIGI, SARM1, MAPK12, CFP, RAB7A, IFNA6, POLR3C,
S100A8, LRRC14, ATP6V0A2, DEFB118, MRE11, LAMTOR1, WASL, CD300LB, FUCA2, SERPING1, ARL8A, FGB, HEXB, MYO1C, DEFB110, DEFA3, CDK13, SERPINB10, DPP7, ENPP4, CASP9, VAMP8, PRKACA, DEFA1, IKBKE,
CTSK, FRK, ATP6V1G2, B2M, DOCK1, S100A9, IFNA14, NLRC4, DSC1, RAB3A, TNFRSF1B, CHGA, FAF2, ITGAX, LOC124904439, POLR3G, FCGR3A, PLA2G6, IQGAP1, IL1B, CAP1, ATG7, SNAP23, ADGRE5, BPIFB6,
NF2, LILRA3, HLA-E, POLR3D, PIK3CB, HCK, BCL2L1, ATP6V1G1, CREG1, ATP6V1D, GSTP1, DEFB114, RNASE2, DEFB131A, ADGRG3, WASF2, RNF125, OTUD5, MAP2K3, PA2G4, PPP3CA, B4GALT1, DEFB107A, RIPK3, MUC6,
DBNL, TRAF2, DNASE1L1, C1QB, MUC16, CAPZA1, DEFB103A, PIGR, MAN2B1, ALOX5, PTPRJ, TMC6, IFNA10, PSMC4, CRP, OSTF1, CGAS, DDX3X, ATP6V0D2, RELB, CALM1, UBE2D3, IRAG2, PSMA7, BPIFB1,
COLEC11, NLRP3, MUC7, AGA, POLR3GL, PPP2R1B, CEACAM3, TIRAP, MAP2K4, XRCC5, PSMD3, POLR2E, HSPA6, CDC42, ACLY, DEFB1, ITGB2, HRNR, MS4A3, UBE2D1, RAP2B, PGLYRP2, TYROBP, FOS, DEFB132,
PSMA2, EPX, MYH9, AHSG, MAPK9, ATP6V1C2, IFI16, CRACR2A, UBE2V1, P2RX1, SLC2A5, PLEKHO2, TCIRG1, C3AR1, CREB1, CXCL1, CD33, PTK2, CD44, ALDH3B1, PTPN6, STBD1, MYO10, MUC1, MAGT1,
TBK1, POLR1D, PRG3, CYFIP2, C2, KLRC2, SIRPA, DDOST, GLIPR1, CLEC6A, HERC5, CTSV, CARD9, LILRB2, CYB5R3, DNM2, ORMDL3, PSMB1, RNF216, DEFA5, LRRC7, CD300E, CTNNB1, ECSIT, CYFIP1,
RAB18, DYNLL1, SRP14, SAA1, SERPINB1, DYNLT1, DEFB135, CSNK2B, RBSN, MUC5B, RAP1B, DIAPH1, CREBBP, IGLL5, HUWE1, RELA, BPIFA2, PLAUR, ACTR3, HPSE, SLC2A3, GYG1, RPS6KA2, MAPK11, TLR8,
DEFA6, PSMC6, CXCR1, NOD1, C1S, GGH, DEFB125, EEF2, KIR3DS1, AGER, HBB, TUBB, MMP8, BIRC2, FYN, NLRX1, ALDOC, FGL2, ICAM3, CYBB, NFKB1, OSCAR, PLCG1, RNASE8, CASP8,
LAIR1, C4A, IST1, PFKL, PRDX4, TSPAN14, SVIP, CEACAM8, RPS6KA1, RNASE3, GRAP2, BIRC3, GM2A, PRCP, RIPK2, PSMB6, PPP3R1, ITPR1, CR1, PSMD12, FPR2, NAPRT, LCK, POLR3K, CAMP,
DEFB105A, CMTM6, FPR1, CLEC4C, PSMC1, SLPI, KRAS, LRRFIP1, VAT1, CFHR2, TLR6, GLA, QSOX1, TRPM2, TRAF3, RAP2C, RASGRP4, PGM1, STOM, IGF2R, RAB9B, CAND1, SIGLEC14, PTPN11, IRAK1,
DEFB130B, CALML5, FCN2, TASL, MAP2K6, IRF7, WIPF1, NOD2, VAPA, EPPIN, C1R, DUSP3, CD53, HSPA1B, GZMM, PPP2CA, MASP2, ALPK1, RAC2, POLR2H, BST1, PLD1, MGST1, DUSP6, RPS6KA3,
PRKCSH, CLEC4E, CD177, MAPK8, PSMB5, LAMP2, RHOG, CAPZA2, MCEMP1, CYBA, ATP6V1B1, DEFB106A, CYLD, EEF1A1, ITK, CD46, PRTN3, ATP6V0B, COPB1, AIM2, CLEC12A, CAT, S100A11, RETN, PPP3CB,
CLEC4A, TMEM63A, UBE2K, CTSD, CD63, TLR9, IKBKB, S100A12, ICAM2, ART1, CFHR5, CSTB, MAP3K7, VRK3, CNN2, CFD, GSDMD, JUP, IRF3, CPB2, RNASET2, CTSS, VCP, TAB3, DSN1,
GMFG, IFNB1, S100A7A, MAPKAPK3, MUC17, UBR4, CDC50A, LILRB3, ABI1, KIR2DS1, MUC3A, POLR1C, PSTPIP1, PLCG2, NFATC3, GSN, FRMPD3, KLRD1, VTN, UBE2D2, TOM1, SEMG1, TRIM21, CDA, AGL,
PPIA, CD14, C3, LPO, NME2, PDPK1, PIK3R1, ITLN1, ARSB, C8A, IRAK4, ACTR2, WIPF2, LIMK1, DERA, BST2, KIR2DS4, VAV1, GOLGA7, NBEAL2, STAT6, RASGRP2, MUC12, HMOX2, ARHGAP45,
NKIRAS1, CD300A, PRKACG, SERPINB3, DHX58, DUSP4, PGLYRP1, ARPC2, KCNAB2, FGR, HSP90B1, DTX4, YES1, APOB, DNAJC5, CEACAM1, SKP1, RHOA, PDXK, NFATC1, MEF2C, FCAR, ATP6V1F, IFNA8, MAPK1,
HTN3, CAB39, NFASC, POLR3F, PAK2, BCL2, C5AR2, ATP6AP2, ATP6V0A4, PSMC3, AMPD3, GNS, GPI, C4BPB, NLRP1, GPR84, DHX9, LEAP2, CASP10, ATP7A, RPS6KA5, PGRMC1, ATP6V0A1, XRCC6, IMPDH1,
PSEN1, DNM1, SIGIRR, FGG, MUC20, IFIH1, PANX1, CCL22, UNC93B1, RAB10, NCKAP1L, TRIM56, IKBIP, TCN1, PGLYRP4, NFAM1, TRIM32, CD36, CTSZ, CPN1, TAB1, MAVS, C7, REG3A, GHDC,
PSMD14, DEFB112, PSMA3, ITGAM, SFTPA1, CD4, FCER1A, PROS1, SFTPA2, LPCAT1, PSMD7, NCF2, C6, AAMP, CR2, TNFAIP3, FABP5, PLD2, KIR2DS2, MBL2, WASF3, SLCO4C1, CD47, SFTPD, MEF2A,
SERPINA1, MME, NOS3, APAF1, C4BPA, MGAM, PELI3, HVCN1, ACTG1, BPIFB4, S100P, PAK3, PELI2, PAK1, NLRP4, MAPK7, MPO, SIGLEC5, MYO9B, MAPK14, SDCBP, IRAK2, PGM2, LGALS3, SIGLEC15,
FUCA1, AOC1, MYD88, NDUFC2, TLR4, NLRC3, PTAFR, TLR3, CD3G, SRC, C4B, CD19, KIR2DS5, TREM1, STK10, ITGAV, NCF4, MVP, HLA-B, FGA, LAMTOR2, PRKDC, PSMD6, LAMTOR3, PYCARD,
ELMO2, TICAM1, IFNA4, TRAF6, RHOF, NFATC2, DEFB116, AP1M1, CFI, DEFB109B, PPBP, SOS1, LYN, PSMB7, WASF1, CRISPLD2, FBXW11, PPP2R1A, CPPED1, PRKCD, YPEL5, A1BG, ARG1, CTSL, RNASE6,
MUCL1, CD209, DEFB123, CPNE3, C8B, KLRK1, PPIE, PDZD11, PSAP, MYH2, SYK, GAB2, IKBKG, ABL1, CPN2, MAP2K7, TIFA, IFNA17, PCBP2, MUC4, RAB5B, CHIT1, NOS2, CFHR3, TP53,
SURF4, TMBIM1, PYGB, CKAP4, CLEC5A, GRB2, RAB5C, NFKBIA, CHRNB4, ABCA13, PPP2R5D, USP18, NCKIPSD, HSPA8, WAS, HTN1, LY86, SELL, PADI2, UBC, DEFB128, POLR3E, COTL1, IRF5, WIPF3,
PAFAH1B2, UBE2L6, PLPP5, ARPC1A, AZU1, ARPC1B, MLEC, DNAJC3, ACTR1B, CEACAM6, PRKCQ, CLEC10A, PIK3R4, ELANE, MMP9, DEFB127, NKIRAS2, CD68, IMPDH2, HEBP2, RAB6A, ATAD3B, GAA, PKP1, ATP6V0C,
TREM2, PSMA6, TNFAIP6, MAPK13, DCD, ARSA, GCA, C1QA, FCN1, DEFB119, IFNA21, ELMO1, VAV3, SLC44A2, BIN2, ATP6V1E1, SLC11A1, TEC, ATG12, PKM, S100B, LCP2, BRK1, LRG1, APEH,
C1QC, ANXA2, DNM3, FCN3, TMEM179B, RAB31, DHX36, HSPA1A, CCT2, NOS1, ATP6V1A, TAX1BP1, PI3, POLR3B, ATP8B4, PGLYRP3, BPIFA1, TLR1, ORM1, IRAK3, NRAS, IGH, BCL10, PECAM1, MAP3K1,
HLA-C, CHI3L1, AGPAT2, TAB2, BRI3, MUC5AC, TANK, CLEC7A, DDX41, ATP6V0E2, RPS27A, MAPK10, ITPR3, TXNDC5, MUC19, LYZ, TREX1, HSP90AA1, BTRC, TLR5, ALDOA, GSDME, NCR2, FADD, PLD4,
SOCS1, ADA2, POLR2K, PLA2G2A, MAP3K8, CD180, CRK, MUC3B, MAPK3, DNAJC13, DYNC1LI1, TLR2, FOLR3, PTPRC, RNF135, TRAPPC1, SEM1, HK3, RAB4B, PPP2CB, SIKE1, PTGES2, MUC21, ATP6V1E2, DEFB104A,
TXK, FCGR1A, POLR2L, UBE2N, ASAH1, CASP4, TTR, DUSP7, SERPINB6, FCGR2A, SNAP29, BAIAP2, ATF2, RAB37, PSMD13, STING1, DEFB126, PNP, PELI1, ATP6V1C1, TXN, VPS35L, NPC2, PSMB4, JUN,
DEGS1, TKFC, ITGAL, PSMD2, CTSG, ARPC4, CYSTM1, PSMB2, CFHR4, RAB24, DEFB130A, SERPINB12, SIGLEC16, PSMC5, PIK3R2, ERP44, PSMA4, C6orf120, CCT8, DEFB4A, GNLY, MAP3K14, PSMD1, CTSB, ISG15,
EP300, TOMM70, CRISP3, UBA52, DEFB129, DEFB124, CAPN1, TMT1A, CFB, CCL17, SYNGR1, MEFV, DEFA4, IFNA2, MASP1, IGL, STK11IP, PIK3C3, SHC1, VAV2, IFNA16, NCKAP1, HP, PRDX6, DEFB115,
FTH1, SERPINA3, RIPK1, MUC2

Link: https://reactome.org/PathwayBrowser/#/R-HSA-168249
